# craniofacial dysmorphism, skeletal anomalies, and mental retardation syndrome

Organism: Rattus norvegicus
Source: Rat Genome Database disease ontology annotations
Evidence codes: ISO sequence orthology; ISS sequence or structural similarity

A syndrome that is characterized by abnormal development of the brain and structures in the face and torso including facial dysmorphism, intellectual deficit costovertebral abnormalities, and delayed development of speech and movement (motor) skills.

Genes annotated directly (1):
- Tmco1 (transmembrane and coiled-coil domains 1): ISO from ClinVar PMID:20018682; ISS from MouseDO

Further genes annotated to more specific terms (1):
Rab5if

Identifier: DOID:0081072
Synonyms: cerebro-facio-thoracic dysplasia; cerebrofaciothoracic dysplasia; CFSMR; craniofacial dysmorphism, skeletal anomalies, and impaired intellectual development syndrome; Pascual-Castroviejo syndrome; TMCO1 defect syndrome
Parent terms: is a intellectual disability; is a syndrome; is a Multiple Abnormalities
Child terms with annotated genes: craniofacial dysmorphism, skeletal anomalies, and impaired intellectual development syndrome 1 (1); craniofacial dysmorphism, skeletal anomalies, and impaired intellectual development syndrome 2 (1)
